Organism: Homo sapiens
Source: Harmonizome dataset NURSA Protein-Protein Interactions
Set type: interacting protein
Association: protein-protein associations by co-occurrence of proteins in complexes recovered using IP-MS
Measurement: protein complex by immuno-precipitation followed by mass spectrometry

Genes (3):
C4A, SNRPB, RAB3GAP1

Set: BLOC1S4
biogenesis of lysosomal organelles complex-1, subunit 4, cappuccino. This intronless gene encodes a protein that may play a role in organelle biogenesis associated with melanosomes, platelet dense granules, and lysosomes. A similar protein in mouse is a component of a protein complex termed biogenesis of lysosome-related organelles complex 1 (BLOC-1), and is a model for Hermansky-Pudlak syndrome. The encoded protein may play a role in intracellular vesicular trafficking. [provided by RefSeq, Jul 2008] (NCBI Entrez Gene Database, 55330)
Link: http://www.ncbi.nlm.nih.gov/gene/55330
